Gene list: keratan sulfate catabolic process
Species: Homo sapiens
Database: Harmonizome dataset GO Biological Process Annotations 2023
Description: The chemical reactions and pathways resulting in the breakdown of keratan sulfate, a glycosaminoglycan with repeat units consisting of beta-1,4-linked D-galactopyranosyl-beta-(1,4)-N-acetyl-D-glucosamine 6-sulfate and with variable amounts of fucose, sialic acid and mannose units; keratan sulfate chains are covalently linked by a glycosidic attachment through the trisaccharide galactosyl-galactosyl-xylose to peptidyl-threonine or serine residues. (Gene Ontology, GO_0042340)
Link: http://amigo.geneontology.org/amigo/term/GO_0042340
Set type: biological process
Association: gene-biological process associations from curated gene annotations
Measurement: association by literature curation

Genes (2):
- GLB1 (galactosidase beta 1)
- GNS (glucosamine (N-acetyl)-6-sulfatase)
